Organism: Homo sapiens
Source: Comparative Toxicogenomics Database

Marker or mechanism genes (6):
- AQP1 (aquaporin 1 (Colton blood group)): PMID 24028651
- C5AR1 (complement C5a receptor 1): PMID 18063050
- GC (GC vitamin D binding protein): PMID 17852808
- HLA-DRA (major histocompatibility complex, class II, DR alpha): PMID 28771573
- NOS2 (nitric oxide synthase 2): PMID 8745224
- TNF (tumor necrosis factor): PMID 20054000

Disease: Shock, Septic
Identifier: MESH:D012772
